# maintenance of lens transparency

Organism: Homo sapiens
Source: Gene Ontology annotations
Aspect: biological process
Evidence codes: IEA electronic annotation; IMP mutant phenotype; ISS sequence or structural similarity

A homeostatic process in which the lens is maintained in a highly refractive, transparent state to allow for optimal focusing of light on the retina.

Genes annotated directly (8):
- ALDH1A1 (aldehyde dehydrogenase 1 family member A1): involved in, ISS
- APBB2 (amyloid beta precursor protein binding family B member 2): involved in, ISS
- CHMP4B (charged multivesicular body protein 4B): involved in, IMP PMID:17701905
- FOXC1 (forkhead box C1): involved in, ISS; IEA
- GCNT2 (glucosaminyl (N-acetyl) transferase 2 (I blood group)): involved in, IMP PMID:12424189
- MIP (major intrinsic protein of lens fiber): involved in, IMP PMID:11001937
- STK39 (serine/threonine kinase 39): involved in, ISS; IEA
- VPS13B (vacuolar protein sorting 13 homolog B): involved in, ISS; IEA

Identifier: GO:0036438
Synonyms: maintenance of ocular lens transparency; preservation of lens transparency
Parent terms: is a tissue homeostasis
